Organism: Homo sapiens
Source: GTRD 20.06 (part 3 of 4)
Method: at least one ChIP-seq meta-cluster of the factor in the promoter, -1000 to +100 bp from the transcription start site

Bound genes, continued:
SASH1, AC025280.1, SNORD34, KLHL18, MED1, CC2D1A, ZKSCAN5, UGT2B7, ZNF667-AS1, GPT, AQP11, RFC5, SLC7A6OS, CEP152, AC007463.1, ITPRID1, BEAN1-AS1, UTP6, AL353803.2, DXO, ECD, BRICD5, OGDH, SRRT, ENSG00000251535,
ZNF564, PAQR4, PRRC2C, SEC24C, NBN, SNX14, LINC02652, RBMS1, EYA1, LTBP3, RAB26, RSRP1, RBM47, LNCBRM, TPRA1, DHRS11, MT-CO3, NDUFB8, ICE2, UBE2M, NADSYN1, B3GNT2, SYT3, LOC102723834, ZNF579,
POMGNT1, PDZK1, ANKRD39, DDX11L2, ZDHHC6, IGHMBP2, LOC613206, TESC, NDUFA11, MIGA2, EXOC1, SLC49A3, KCTD6, CDH5, ANXA7, ENSG00000278400, AGAP1, PSG7, SPEG, PNPLA7, ZFP3-DT, ZNF594-DT, KLF4, GLI1, YWHAG,
AL008635.1, NOM1, PHAX, IER2, FANCA, ENSG00000237139, MPHOSPH6, NOL12, HIBADH, DIAPH1, MFN2, TMEM254, AP3S2, UGP2, ZNF350, LONP2, SWAP70, TMEM267, PGRMC2, AC087521.3, VTA1, POGLUT1, AC106892.1, ELF1, CYB5D1,
GTF2IRD1P1, CCPG1, ISG20L2, NTMT1, AC135782.3, ZNF410, RITA1, TOMM20, BIN1, SNRPE, RNF6, SAG, EXD2, NMNAT3, SNRPC, NCOA3, TAFA5, GOT1-DT, NCBP2AS2, COG8, ENSG00000268858, ZNF430, ENSG00000279300, NUDT19, MRPS35,
TMBIM4, ENSG00000279879, WDR36, MRPS31, TMED3, ENSG00000233858, AL807752.3, CLK3, LOC100533667, ENSG00000283156, STOML2, DENND5A, RAB5C, LARGE1, NMBR, ENSG00000278382, KNTC1, ERLNC1, RUMY2, RNU6ATAC, EGLN3, RAC3, CANX, AL023803.3, AMMECR1L,
TFAP2C, MYL6B, H4C8, C17orf75, YTHDC2, ZNF562, RNF19A, HSD17B1P1, MRPL20, RAB10, ENSG00000266527, FBRS, SSU72, ADGRF3, GFOD1, RPL30P12, EHHADH, ENSG00000279221, MET, MCM8, CDCA3, AC118344.1, VAC14, RPL14, TIMM10B,
ENSG00000258504, C3orf18, ENSG00000237601, LINC03146, EYA3, AL360012.1, TNIP2, HSPA12A, TMEM52B, GOLGA8B, UBB, SGSM2, LOC102724159, SRRM2, PPP1R15A, HDAC8, SLC35B1, MTERF1, CYP2U1, TNRC6A, AC104777.1, MT-ND2, ENSG00000258446, AC026469.1, CTDSP1,
MAIP1, ENSG00000225506, ZNF668, FAM168B, GMPS, ASIC1, SNORD43, MGAT5, AC010654.1, MIR2117HG, TLN2, HARS2, GFER, CXCL17, IFT54, LINC00184, ZNF561, GLOD5, TRIM5, GRAMD1B, AFG1L, FAM168A, AC009812.1, ZNF585B, RPL8P5,
SLC25A19, RNF111, SNX27, TXN, ANAPC5, PRKAB2, CDKN2D, BIRC2, CS, GCC2, ACAD9, AC096920.1, AQR, ENSG00000146147, ZGPAT, ZNF607, PAQR3, PDCD7, CFAP299, MRM3, ZZZ3, ENSG00000277599, EOLA2-DT, ENSG00000230337, SCARNA17,
UNKL, C6orf89, ENSG00000272081, AC093732.2, PREX1, OSBPL9, PPIL6, SNHG33, HSPE1-MOB4, GSK3B-DT, TIFA, SH2B1, CDHR3, SLC2A1, SHH, ALKBH7, CDH26, ZNF138, AC027237.4, ZNF778-DT, CMTR1, KIF13A, VEGFA, MRPS14, TUBD1,
FBXO3, ENSG00000229715, KPNB1, PLEKHA6, GRK2, SGF29, APBA3, LRRC14, CEACAM6, PELI3, FILIP1L, NCOA4, ENSG00000279744, CIDECP1, BUD31, NOC2LP1, RPL23, EGF, ENSG00000261832, TTC16, ISG15, FXN, RAD51C, EME2, GDPD1,
ENSG00000236807, SIRAL1, RPS25P7, MOV10, NXF1, PDLIM5, OMA1, TENT4A, RNF121, NECAB2, RBMX2, IFT38, EPN1, RAB17, ENSG00000254233, UBAP2L, MTFR2, STX6, MAPK8, FRG1-DT, LINC01134, ENSG00000269026, NME1-NME2, SF1, LRP3,
ADM, ENSG00000275839, DNAAF6, LOC124900192, AGXT2, RNU6-85P, CTNNB1, CASP14, RAB11B, DNAJB14, RRAGC, AC007881.3, MAP3K2, SPOCK2, OSBPL5, PANX1, SP110, SYBU, SUSD2, ANAPC2, NT5C, ZNF513, ENSG00000215447, AL355773.1, ENSG00000259826,
RNU7-57P, ZNF256, MAP3K9, MIR5684, LINC01511, TTC24, RCOR3, ENSG00000263199, GSN, TMEM229B, MTRF1L, ALPP, SULF2, MIR1252, CD63-AS1, LOC124900275, CZIB-DT, ENSG00000257599, NKAPP1, LNCMB1, SCMH1, MTBP, ARHGAP12, BECN1, TREX2,
LINC02303, NARF, CNNM3, ZNF354B, ZNF793, TRIM31, PCBP1-AS1, WDR89, COL4A2, ENSG00000254791, GSK3A, PLAAT5, MITF, SLC35A3, BCAM, VAMP8, ARHGEF17, NOL9, KDELR1, PNMT, ZNF10, TACC1, SLC4A5, ACKR2, ENSG00000257763,
ID1, TARS2, SIX5, RNU6-800P, MB, USP39, S100A16, PAFAH1B1, UTP11, MT-TK, TUT1, RNA5SP146, LOC388282, BRCA1, ZNF428, WWOX, MIR3677, EIF2B1, ZNF548, ZNF460, NLRC5, NR2C1, TRPM4, TRIM35, AARSD1,
MRFAP1, CPVL, PEF1, CLASRP, METAP1D, ENSG00000267986, ARL2-SNX15, ENSG00000279248, ZCCHC2, MFN1, CHD9NB, NOC4L, ZNF561-AS1, IGF2BP2, MGST3, GATAD1, CRELD2, ENSG00000224361, ENSG00000272086, PLA2G4F, FGD5-AS1, TSPAN9, POLM, RPS18P3, PPIG,
C18orf32, ZNF432, CCDC162P, ZNF236, BMS1P4, CENPS, SYMPK, FGF13, PSMD8, ZNF592, ZNF460-AS1, AL034428.1, RPH3AL, SEC24A, PRKDC, VOPP1, KAT2A, KIFC2, CASTOR3P, NOD1, SNORD48, EPHB6, KDM1A, EIF4G2, KRT18P57,
TRIP10, NR4A1, ZNF750, ENSG00000197912, DTNA, LINC01168, IFRD1, AL359258.2, EIF3G, BRMS1, AC016831.1, RCC1L, CDC25A, ENSG00000228098, TMX2-CTNND1, SGPP2, LYPLAL1-DT, ZNF764, CLIP2, PFDN1, VPS13B, THRA, ZNF180, TM7SF2, MRPL38,
UBE2D2, BDKRB2, IGBP1, MIDN, GNAZ, OAS1, NHLRC2, ITPA, MOB1A, RWDD1, ADK, COQ3, AC105137.2, NEK8, KPNA6, MIR372, ENSG00000186448, PHB1, LINC02945, MESD, KDM1B, EPG5, ZDHHC7, PROSER1, LYZ,
BFSP2-AS1, ATP1A1, TUG1, ANXA9, FIBP, GADD45A, MYO5A, SRBD1, BZW1, EMC3, AC244453.2, TBC1D2, SLC38A1, ENSG00000254678, AL391421.1, AC091544.7, FTCD, AFTPH, STK4, PTGDS, MSANTD4, ZNF22-AS1, PPM1F, LOC100421257, VWF,
ILRUN, AL121890.4, MAST1, AC084018.1, DEPDC5, UBE2J2, GNPTG, ENSG00000199975, CAMK2G, ZNF426, TMEM9B, UBE2J1, ENSG00000267582, COG7, AC118754.2, CRYBB1, DPY19L3-DT, VPS25, ENSG00000267322, HDAC5, ENSG00000230415, ENSG00000236347, KLF11, NIPA1, DNAJB11,
ENSG00000256377, KIAA1143, STARD7, CSNK1G2, LINC01029, RARS1, FBXL5, NDRG4, SCAF8, EXOC3L2, CENPC, C1D, CAMTA2, GPR155, RAB21, STAM, SYNGR2, ENSG00000253887, MARS1, LOC100130612, ENSG00000237978, AL023806.1, SLC22A10, SHBG, PFKFB2,
ARMC8, RINT1, RN7SL160P, RAE1, ADPRM, RN7SKP175, CSMD3, SAXO1, KLK12, EXOSC7, CELF1, DNAI7, SYNJ2BP, CEP162, AP002761.2, LOC105370061, SCAMP1, AC073508.3, CSGALNACT2-DT, AC078850.2, TMEM14B, ZCCHC4, KRT18, ITPRID2, HDDC2,
PSMC1, SLU7, ERCC3, U47924.1, SREK1, BRINP3-DT, STAG3L3, ENSG00000216364, GMNN, NAA40, PEX6, NUCLEOLIN, SNRNP200, PHTF2, ENSG00000236677, DDX39B-AS1, LINC01038, LOXL1-AS1, NUP214, C3P1, ENSG00000111780, AC026462.4, PROSER2, CRK, KLHDC9,
TENT2, ENSG00000220076, ENSG00000255606, AC125603.1, TIMCC, RALGAPB, MIRLET7IHG, MIR9-3HG, NR1D1, LEPR, RASGRP3, TMEM186, METTL16, PCDH1, RAPGEFL1, TMEM259, CCT3, TNFRSF21, TTK, VSIG2, HUWE1, HS6ST1, AC011815.1, AC013565.3, AC009088.3,
S100A11, ISCA1, RAPGEF4-AS1, SESN3, MIR4435-1, DLG3, GINS1, RBM22, MEAK7, RASAL1, ZC3H7A, ERLIN2, GNL1, RNU6-2, CRY1, TRAF4, HECTD1, ENSG00000255517, ORAI1, AC116036.2, VAPA, ENSG00000224535, FSTL3, ZNF341-AS1, TPM4,
U2SURP, CPT1A, AC134682.1, ATP5F1A, ENSG00000273179, TAFA2, TRDMT1, RAD51B, C1QBP, ARID1B, CNOT6L, FARSA, ENSG00000214900, VAV3, PORCN, IGSF5, MIX23, HDGF, ADAP2, AL133304.1, ENSG00000269961, LRRC37A5P, DLST, SCEL, ZDHHC12,
ABCA5, ENSG00000279227, CRTC1, RPL36, IRGC, GNL3, IL38, ZSCAN12, TMEM123, AURKA, OTUD7B, NOXO1, NSA2, LOC100505942, BOLA1, PTEN, CFDP1, LAMTOR5-AS1, EXOC3L1, DDIAS, EMSY-DT, CAPZB, DGCR2, ATP2A3, IL2RB,
VPS37B, ENSG00000240652, MIR638, FAR2P2, RNU6-243P, FAH, MATK, POLR1C, SRSF1, KLHL24, ACY1, JTB, C4orf46, BDNF-AS, LINC01970, BAK1, CORO1A, RAB25, ENSG00000280161, ATG4B, TIMM23, COX8A, RNU7-195P, UBR7, MED23,
STX16-NPEPL1, MIR4672, ENSG00000274259, ENSG00000260173, ENSG00000260342, LOC105370777, SMYD2, EIF2AK1, HSPE1, AC121338.1, AL352984.1, DDX19A-DT, PXN, CXorf58, DCP1A, BSDC1, RNU6-880P, UTP23, GREB1, LARS1, DUSP11, ZNF517, AC127521.1, DTD1, ACP5,
LRFN4, LRRC71, NIF3L1, SPPL2A, AKAP19, COQ10B, RTF2, AC091271.1, OXA1L-DT, ANK1, MIR22HG, PPP1R16B, CORO6, MTSS1, GHET1, CSK, USPL1, CARS2, MPPE1, YBX3, ZPLD2P, ACTR8, KAZALD1, CLCF1, PARP3,
ENSG00000256196, URAHP, OPLAH, ENSG00000235354, RETREG2, IL1R1, RBPMS, ENSG00000261821, ACAP2, LYRM7, GCNT3, INTS4, PITPNM1, AC027682.5, SORL1-AS1, HSPD1, PTGES2-DT, ENSG00000280194, TMEM135, SYNGR3, AC010761.5, DENND2D, ZNHIT3, AL136309.4, DNAJC7,
SLC39A6, ENSG00000255054, RNU6-169P, HAAO, NFIL3, GJB1, AC254629.1, AC012676.3, S100A3, AL139035.1, ENSG00000279407, MIR449C, PPP4R3B, ENSG00000238166, FSCN2, CIMIP1, TCTN3, CSF3, IQANK1, LOC101928053, RPL7, ZCWPW1, DFFA, ZNF860, RPS29,
MAT2B, KHK, RBM28, DNAJC25, RAPGEF4, RNY1, DCP2, ENSG00000227540, H2BC10, SNORD114-1, NLN, KCNH1, ENSG00000259416, ZNF252P, FTH1, PMPCB, ZW10, JAGN1, PRPF31, DENND3, RASGEF1C, MAP2K5-DT, ITGB3BP, ENSG00000237956, LINC02615,
SLC16A6, PYGO2, POLR1E, RPL36A-HNRNPH2, CBLN1, GRIN2A, SYTL1, PKD2L2, AC106028.2, NDUFAF3, ENSG00000252230, GORASP2, RBM14-RBM4, FDPS, DIS3L2, TATDN1, GBX1, TIAM2, KMO, RPL5P7, RCN2, AP3M2, CATSPERG, CYTH2, PRICKLE4,
HSH2D, ENSG00000279075, RNF167, TRAF6, RAP1GAP, RN7SL635P, ANKEF1, GPHRB, BCAS3, ENSG00000151327, SLC39A13, CXCL11, FOS, AC010761.2, R3HCC1, POGK, PPP1R11, PCGF2, ENSG00000224407, PCNX3, SCAANT1, MKKS, RNU7-54P, ERC1, COLEC11,
COPB2-DT, CDKL3, AP5S1, ENSG00000249209, ENSG00000275437, MIR4435-2, MAP1LC3B, FSAF1, BLOC1S1, UBE2V1, NUP85, AL031123.2, GGA2, ENSG00000269181, NTN4, ENSG00000159216, NR1D2, WDR11, PCAT7, HCFC1, RILP, ENSG00000281311, XXYLT1, GOLT1A, ZNF609,
WFDC2, DSG1-AS1, TP53, PA2G4, PHYKPL, NFATC2, C12orf43, AXIN1, DYNC2H1, ENSG00000221990, SAMM50, AKAP8, FBXO44, MROH2A, VPS8, CSTF1, ENSG00000282508, RNU4-77P, HEPACAM2, CCDC43, HMG20A, ATF1, MRPL39, GFM2, RCC2,
WDR45B, ABHD16A, MIR3188, ARFIP2, SCUBE2, PRDX1, AC114488.3, SPAG7, NFATC3, M6PR, PRELID2, SMAD1, ZSCAN25, FASTKD5, LDLR, OTOA, CCDC97, SNHG1, ERLIN1, SLC27A3, CEP85L, LYAR, MSI2, PKP4-AS1, ENSG00000273269,
MED8, PURB, MRM2, WRAP53, PNO1, CFAP298-TCP10L, NUDT1, TYW3, MBD3, KCNN3, NDUFB6, ENSG00000259319, RPL7L1, MICU3, ENSG00000269516, SP5, ACSL6, FRAT2, METTL9, LINC00471, PPCS, TPP2, MMUT, ENSG00000276418, ZSCAN5A-AS1,
SDHAF1, TOGARAM1, ANAPC13, AC099681.2, SIK2, BORCS7, STK11, TNNC2, LINC00479, ENSG00000225173, C6orf52, TMEM94, BABAM2, DOLPP1, NCK1, ENSG00000254842, DDB2, MIR550B1, SRGAP3, HAUS7, ITPK1, KIF2C, WNK4, RASGRF1, PLEKHG3,
MTCL2, ARV1, ENSG00000170919, COLGALT1, RPL35A, SLC41A2, UNC45A, ATL1, MRPL15, PIDD1, PSMD1, AC004492.1, GPR157, FNTB, SYCE3, ABHD8, GIN1, HCCS-DT, LOC124903629, COA5, ICE1, RALB, MSH6, PCCB, KIF21B,
RPL10P17, NFYC, MORN3, NPRL3, TRNP1, ZDHHC4, MIR4472-2, FAM151B-DT, PPM1A, ENSG00000236008, CCZ1, KIF15, ZNF367, ONECUT2, FRY, COPS5, PSME1, STAT1, SERTAD2, PCCA, TRIB3, IGHV3-16, PPP1R3B, SMIM20, LINC02518,
UCP2, ZNF529-AS1, SEPTIN9, PHPT1, ENSG00000237945, ENSG00000249345, SMG1P3, ENSG00000214289, MTCH1, BX539320.1, ENSG00000279940, DNPEP, ZFP91, ANO10, CLIP4, AC142472.1, LMNA, AP001062.2, EPOR, INTS12, MPHOSPH10, STS, MAPK13, ADCK2, RAB4A-AS1,
HSF2BP, AL355112.1, BUB1, CXCR4, KPNA1, LOC124906348, CDCA2, CD276, RNA5SP204, NSUN3, RPL13A, ENSG00000233396, MDH1B, COBLL1, MIR7850, NUP62CL, CFAP73, NUDCD1, HDAC4-AS1, PPFIA3, ARHGAP33, MCM4, PPAN, MYO18A, SPTLC1P1,
ACBD4, GULP1, SLC38A6, GLYR1, ADCK5, F2RL1, AP000894.4, RGS10, AP003068.1, ENSG00000214999, ENSG00000229931, PPP1R14A, LMF1, LOC105372295, CAMSAP2, PDIA4, ADAMTS3, ENSG00000283196, SCAMP5, MAP4K3, AC084864.1, NAGPA-AS1, RAPH1, ENSG00000269172, ENSG00000259409,
IST1, ENSG00000196096, LSM14B, ENSG00000266604, SMIM1, NIT1, FBXO34-AS1, AC018653.1, VEPH1, KCTD2, SPRY2, ENSG00000255835, PSMD2, TMEM147-AS1, ALKBH3, ENSG00000196605, THEM4, KRAS, LINC00112, VPS4A, MTND2P23, FAM76A, ZNF697, ABCA3, MAN1B1,
FAP, ZNF726, LRRC8A, HOXC5, TMEM50B, TMC7, MAP4K1, MYNN, ARSG, MT-TR, TUBGCP6, HCN3, HSF1, ARMC5, COMMD9, RPS15AP30, ZNF767P, CLIC1, BAIAP2, TLCD5, MRPL57, AC011473.2, CETN3-AS1, KLHDC8A, CNOT10,
PIK3R3, CCDC192, YES1, PRKCZ-DT, EXOSC4, CENPS-CORT, ENSG00000279029, NUBP1, IDH1, SPATA20, ARF5, MYLK3, USP34, WDR11-DT, SAT2, AP000640.1, CCDC78, PRPF39-DT, AC009720.1, DDX23, IMMP1L, LOC105370103, CUTC, SCAMP4, XRRA1,
MAP3K1, GRHPR, NDOR1, RBMX, ENSG00000260430, TCF3, THAP4, ENSG00000280003, AC093249.2, RIOK1, LINC03023, IRGQ, CASP8, RIOK3, LMBR1, SMG1P1, AC026691.1, SRC, RAG1, DLG2, CRISP3, FLVCR1, HAUS5, ANKRD23, ADIPOR1,
PRKG1-AS1, AC114803.1, NAIF1, KCNT1, TP53BP1, HNRNPU, UBQLN4, KRT77, ENSG00000260148, ENTPD1, CYP51A1-AS1, STXBP2, PRKCI, MTHFD1L, TMEM187, IFT27, CYB5D2, IBA57, LINC00200, STRADB, CTB-30L5.1, FLG2, LSM5, RASSF8-AS1, KIAA0319,
OTUD5, SLC4A8-AS1, HTR5A, RNF166, MOCS2-DT, MLLT1, ABLIM1, ENSG00000228288, PSMA3, ERGIC1, PPCDC, ULK3, ZNF211, ZNF16, LMF2, GCFC2, CASC3, YIF1A, P3H1, RN7SKP116, LOC101927702, SNORD42B, ZNF649-AS1, JPT1, ENC1,
SPCS1, CRACR2B, ENSG00000237879, RPL21, PPP4R1, SRGAP1, ENSG00000139323, MIR5582, MIS12, RNU6-728P, TMED1, SH3RF2, KIAA0232, AC019349.1, SUSD6, PDPK1, AL583722.2, AC116312.1, ZMIZ1-AS1, EXOSC10, VAT1L, ENSG00000130703, MX2, ATG101, KREMEN1,
HCG15, SUN2, ENSG00000279378, BCAR1, SNX24, ENSG00000258924, CCDC88A, AMBRA1, MIR4774, MFF-DT, SRA1, PPP6R1, RAB11FIP3, NETO2, ENSG00000255254, SNORD27, ZNF23, ARNT, TOMM22, RTN4IP1, KIF3B, ENSG00000231467, LINC02392, RABGAP1L-DT, NUP205,
GTPBP4, AGK, MRPL30, IKZF5, SPCS2, KXD1, RNA5SP74, MATR3, MAPKAPK3, RNF39, GALNT14, AC005154.4, CD22, ENSG00000279212, SMPD2, RAB11FIP5, TEX264, CHURC1-FNTB, GNB2, TPR, THUMPD3-AS1, MTDH, HEBP2, ENSG00000258384, PTGER4,
TBC1D2B, NARS1, NDUFB5, ANKRD9, PTPN22, COPS6, CHPT1, MDH2, PSG11, ENSG00000274322, AC100778.3, PPP3CA, SYTL5, MYO19, LIAS, TMEM26, UBE2N, MRPS30-DT, DYNLRB1, PPP2R5A, CHCHD2, CROCCP2, ENSG00000230084, WDR47, UBA1,
EIF2AK3-DT, MT-TI, ENSG00000226355, NEK6, POMGNT2, ENSG00000278952, ENSG00000231711, PDCD6IPP2, AC111149.2, ANTKMT, MYL12-AS1, CCDC106, BLTP2, NT5DC3, SOX6, CPVL-AS1, AC022146.2, RHOBTB3, FKBP8, ACTG1, NWD1, BCL9, MAD1L1, SNHG5, ZNF302,
IL10RB, RAB2A, ENSG00000227543, ENSG00000232063, CENPBD1P, VTRNA1-2, CSAG4, NSMCE1, SNRNP27, RTL8B, BAD, AC126696.1, ZNF879, ZC3H12A, NFKBIL1, MEF2C, RAD51AP1, CLOCK, AL160411.1, RPL36A, ENSG00000177337, C4orf54, GLO1, ARPC2, PIN4,
ENSG00000223745, LOC124900217, ZFAND5, AC012306.2, AC091059.1, AC015795.1, NCEH1, INPP5B, SERHL, ACADVL, PFDN4, PALM, SVOPL, AP000547.3, RALGPS1, RFX4, ENSG00000270982, GATD1-DT, SEPTIN4-AS1, DCPH1, ENSG00000202360, CMTM3, STRIP1, MIR4519, ZNF501,
AL392086.1, RTP3, PCSK4, COLQ, ENSG00000219532, AC099313.1, RANBP6, MT-ND1, HPS5, PPP6R3, ENSG00000277524, ZNF398, AC013394.1, GABPB2, PGAM5, ENSG00000253320, NEMP2-DT, BLTP3A, PRAME, RANBP2, RPRD1B, MXD4, FTCDNL1, PARD3, PRDM11,
FBLN1, MXD1, SLMAP, GIPC2, RXFP4, MEIS1, ZNF771, UBE2O, TYW1, UBA52, L3MBTL1, H2BC15, AC103952.1, DDAH2, AC078846.1, FBXO6, AC011445.2, NAA15, SYS1-DBNDD2, KRT4, HSBP1, NDFIP2, LIN7C, HCG27, FAM13C,
NFKB1, ENSG00000260851, STX1B, NINJ2, AC008753.2, POPDC2, HHIP, TAF1C, AGAP6, ABCB9, LCLAT1, AC016027.1, AC005606.2, EIF6, WNK1, RPL4, AC009961.1, HDAC11, ENSG00000244541, SEPTIN7P2, EHD1, LINC01291, BRCC3, TNK2, THBS3,
RNF103-CHMP3, ARMH1, IGSF8, LOC100421622, RIPOR3-AS1, GIPR, YJU2, AL049780.2, DNAJB12, SEMA4G, ANKRD24, SMIM26, CD274, SCARB2, RCN1, COL6A4P1, LIG4, ATF7IP, UBL7-DT, SEC14L2, ENSG00000259441, SMIM14, WASL, SEMA3C, VPS41,
SON, PTGR2, ATG7, INSM2, SLC25A45, KRT80, GTF3C2, RHBDF1, PPP1R37, LAPTM4A, SLIT2, SAMD4A, GALNT10, RAPGEF3, SRD5A3, SYT8, COPS4, PLCG1, FASTKD4, GDPGP1, LINC02747, ENSG00000142539, CCDC66, NUDT13, DPP9,
MIR6853, ENSG00000236318, ZMYND15, TBC1D23, HK1, MIR4727, MIR3158-2, MESP1, CDC16, RNA5SP89, RPL7P30, AC051619.6, FMNL1, SSBP1, TESK1, RNU6-925P, ACOX3, ENSG00000228481, ENSG00000272172, USP46, PDCD5, RNU5E-4P, ENSG00000283382, MARCHF6, NR4A1AS,
ENSG00000220960, RPL12, EML6, NCAPH2, TRABD, OR11K2P, ENSG00000281348, TAS1R1, ENSG00000250159, MIR153-1, ENSG00000233124, TMEM65, ENSG00000248807, TGM2, PROM1, ZNF433-AS1, UBE4B, CBR3-AS1, PWWP3A, SLC26A11, ZNF557, CSGALNACT1-AS1, ENSG00000235685, OSGEPL1-AS1, ENSG00000275646,
ARL5A, GTF2IRD1, RAET1E, KRTAP2-4, BMP2K, ACTR6, GTSF1, SLC29A1, AC008734.2, USP36, MRPL35, TRPV3, PYROXD1, CMIP, UGGT2, LINC01275, TICAM2, APOC2, MDM4, APEX1, AL161640.1, CPNE6, NRAV, NR0B2, RPS6KB2,
MICA, CFAP70, NXPH4, MEMO1, ZNF41, LAMTOR2, LINC02577, PRPH, ENSG00000230530, ENSG00000272273, LINC01732, NOP2, ENSG00000262271, POP4, ENSG00000256982, RPL27A, PSG2, RIMOC1, SLCO1A2, AC097372.1, ENSG00000263963, MS4A2, ZNF736, TIMM44, WASH3P,
PMS2P3, TXK, SLC9B1, IRAG1, H2AZ1, VCL, SETDB1, MVK, SRM, NCKAP5-AS2, ZNF623, HDHD2, CYP46A1, ENSG00000257221, FNDC3A, USP3-AS1, VASP, ENSG00000215006, EIF4G3, ENSG00000241411, VMP1, PLIN3, ENSG00000237126, ENSG00000240063, SCML2,
PHYHIP, ENSG00000232675, LOC124900339, ANKFN1, ENSG00000281641, SLC19A2, ENSG00000256825, ETV3, ENSG00000263293, GASK1B-AS1, HIRA, SCN1A, CEBPZ, NDUFA7, WASH6P, MIR641, WDR41, HTT-AS, AC073342.2, NQO2, GGA1, CDK4, KCTD3, ENSG00000179101, BICDL1,
CACTIN, COX7B, AC015853.2, RBMS3-AS2, AVL9, DNASE1L3, UBE2S, PASK, ENSG00000271414, BBS10, MTHFD2, SLC41A3, RBSN, FAN1, RHOQ, TWNK, C19orf33, ENSG00000228572, NOL4L, NR2C2, CDC14A, SCARA5, ENSG00000270954, AP4B1, VPS29,
ENSG00000255966, HM13, DHX57, JMY, POLR3K, ZNF217, RRS1-DT, GXYLT1, MTA3, IKZF4, DPYSL2, CHRNA5, RPTOR, ZBTB49, ABHD14A-ACY1, LIF-AS2, GFI1B, PRPF38B, LINC03008, ANAPC15, FBXO46, SNORD55, DYNC2I2, ENSG00000270711, MYBPC1,
SPG11, CPA4, ENSG00000280426, CPT2, PER3, CSDC2, NECTIN2, PLGRKT, YOD1, DGKD, RCCD1, CRIP2, TFAP2A, HPCAL1, GSTO1, FBRSL1, XRN1, AC093072.1, NUDT22, RMI2, MGRN1, ENSG00000214546, ENSG00000227482, LOC101928008, ATP6V1B2,
ENSG00000206828, KAT7, MRPL33, ZKSCAN2-DT, GPAT4, ENSG00000272916, ENSG00000158169, MIR4638, FBH1, FXYD6-AS1, UBQLN1-AS1, MIR4756, MTX2, BLOC1S5-TXNDC5, SRD5A3-AS1, ENSG00000279602, DNTTIP2, SNORD84, CST3, SHC4, SPTSSA, SBDS, LTC4S, LINC00886, MT-ND3,
RADIL, ENSG00000259053, SGSM1, CCDC6, COX11, USP40, NUF2, FEM1A, SNORD45C, ZBTB12, CFAP298, ZNF610, AC019254.1, DNM1L, APP, AC010761.6, MIR3928, CNOT6, KDM5B, ATP5MC1, LINC02343, CARD10, MIR3661, NPIPB7, CLEC2D,
CST4, CAPN1-AS1, APOOL, EXTL3, KAT6B, AC100793.2, SNAPC4, ENSG00000246560, KDM7A, SAYSD1, NMNAT1, MRPS16, ENSG00000275944, PCSK1N, ENSG00000281808, CCDC174, HGH1, REXO1, TBKBP1, ACTR5, MIR4664, RPS15AP29, PCSK7, PNPLA8, SEPTIN8,
SLC25A11, FARS2, VPS53, SNORD15B, ENSG00000260101, DENND4C, DDR1, SOX2-OT, CAPN13, UGT2B28, RBM34, MORF4L1, AC092720.1, SLC4A3, KRT7-AS, G3BP1, AC134772.1, WDR53, WARS1, XPNPEP3, AC006449.6, AC135178.4, CTTN, LARP1, AKAP9,
IFRD2, FANK1, RHNO1, VSTM4, ESYT1, ZNF527, SEPTIN7-DT, FRG1HP, AC026785.3, RBM12B-DT, DBF4, CAPRIN1, PAOX, ZNF384, ATP5PF, GCLM, CHCHD3, THSD4, TCTA, OSTF1, AL034548.1, TASOR2, EXOSC8, OXA1L, COASY,
CNGA4, BRAP, AC233280.1, CUL4B, ENSG00000278966, ENSG00000235522, ENSG00000255073, SREBF2, LUC7L, RGP1, ENSG00000259786, TIMM8B, PRKAG1, OTUB2, COX15, DELE1, AL358933.1, GDF5, BTBD18, TSSK3, TBC1D8, FUNDC2, RPL15, CTH, WDCP,
GIGYF2, AC005920.3, MCM3, AC083843.2, ZBTB45, ZNF667, SIN3B, ZGRF1, ENSG00000259132, LOC101927657, TMEM128, FBXL20, DGAT1, ENSG00000266959, ABI3BP, CALM3, STON1, SETX, ENSG00000249572, ENSG00000267740, CITED2, BTBD19, ENSG00000261606, TIMP1, SH2D6,
BAP1, ENSG00000255104, ZNF575, NOXA1, PTDSS2, SF3B3, ENSG00000278144, KCNAB2, CCNP, CLDN12, STAT2, ENSG00000269711, AC011468.5, DCTN5, NSMCE1-DT, GRIN2B, ENSG00000218180, ZSCAN20, CIMAP3, CHCHD5, ENSG00000267174, JDP2, SCAND1, CCS, KLHL11,
SEC23A-AS1, TGFB3, FAIM2, CIPC, MYL6B-AS1, ARHGAP24, ITGB5, AC114956.1, RTL8C, ZBED6, MIR6124, ATP6V0E2, PLS1, GATAD2A, CD59, CDK13, EDC4, KRT79, PRANCR, ASB7, LPCAT4, LONP1, AP001208.1, TMEM53, KLHDC2,
GNAT1, ENSG00000267676, FAM222B, AC023310.4, SOX13, ZC3H10, RMP64, VGLL1, NT5DC4, EXPH5, SHPRH, TBL1X, TCHP, CERCAM, AC104123.1, AGO4, CAPG, FZD4-DT, AIMP2, BCL2L13, MED29, PDCD1, NMRK1, BCAP29, KRT14,
MIR210HG, CCDC159, ZFTRAF1, SNORD104, ATF7, ENSG00000258017, UBL5, GDF15, NT5C3B, CD34, CYTH3, PBX1, ABHD14A, AC103724.3, ZNF721, SNORD28, ATG4D, SLC39A7, DCUN1D2, AC009309.1, CYRIB, KLK15, JPT2, SLFNL1, TAX1BP1-AS1,
SERGEF, ENSG00000196741, HDAC1, HDHD5, DDX27, C11orf71, MICOS13, ZNF169, AP2B1, ERGIC2, RABGGTA, LINC01524, TMUB1, SLC25A5, PRDM15, SFT2D3, MICU2, DLL4, RAI14, CCNC, ACHE, RNVU1-15, ATP6V1C2, LZIC, NDUFV1,
OXNAD1, RASA3, MORC1, TBCCD1, BRD9, MANSC1, ENSG00000247324, CHPF2, EME1, SPART, NIP7, GPR160, BRPF1, SSU72-AS1, P2RY6, BACE1, AC008966.2, GPR108, ATP8B1, CLP1, LMTK2, FRS3, ENSG00000258077, KLHL36, CCDC12,
ENSG00000279409, OBSL1, KANK2, LOC124902815, FXR1, PATL2, ZFP64, ENSG00000278880, ENSG00000259164, SNAPC2, RGS20, RAB31, PAFAH1B2, MOGAT2, ARF1, POLR2J4, ENSG00000244513, AC008686.1, C2orf42, MASTL, CCL24, ATP2A2, TNRC6C, MCOLN1, ASS1,
WDR70, AP001596.1, CHMP1B, RFX1, SLC25A36, SNX29, NIFK-AS1, ENSG00000224358, PLEKHA8P1, DVL2, KMT2E, ARHGEF37, PMEPA1, ENSG00000243300, ENSG00000125695, ENSG00000255872, RASGRP2, PRRG2, RRBP1, ENSG00000279036, RIPOR3, PKIG, UNC13D, TMEM87A, TUBB8P3,
RAB27B, LRSAM1, AC006449.2, NSMCE2, NR1H2, SULT1A1, MIR4497, TBC1D1, POLR2M, ATR, COPS9, DENND2B, ENSG00000255663, PLAU, RYR3, SET, MRPL46, PGM2L1, JKAMP, C1orf220, ZNF701, SYF2, CTSC, CCDC146, TIGD6,
KIAA1191, LINC00513, RAB27A, HTRA2, AGT, ENSG00000267121, ZBED5, KRT40, AQP5, PPP1R1B, CCSER2, AC120024.1, COL7A1, ZNF680, RPS25, SLC7A8, MANCR, NDUFC1, ENSG00000251682, FLT3LG, MRPS31P5, MED22, CSNK1A1, AC018690.1, CATSPER1,
FCHO1, AL390195.1, PNN, MTO1, CC2D1B, LOC105372988, MAP3K13, TRIM41, ENSG00000241146, CPNE2, KATNA1, MTARC2, SNRPF-DT, HTATIP2, TRAPPC5, IL5RA, MIR6775, ENSG00000260778, C16orf95-DT, TBCD, S100A12, BCKDK, ENSG00000225914, JMJD6, CHERP,
AP2S1, HOXA9, BAX, GNPAT, HPCA, TPST1, POLE, SLC25A37, CDKN2AIP, LOC105370024, CBLC, MTIF2, EXD1, ZNF43, MRPL54, PCTP, ENSG00000267110, USH1G, IRF2BPL, INPP5D, ENSG00000261884, MTMR4, MRTFB, BLOC1S2, DMBX1,
AC012442.2, ELF2, METTL15, GLIS2, PTTG1, LOC105379327, SFSWAP, ENSG00000282827, BCCIP, CDH7, ENSG00000168852, TMEM132A, AL355075.3, ADARB1, TTC21A, MED30, PIERCE1, C8orf76, ELP4, TRMT11, HPS1, CPPED1, RNU6-406P, AC012313.7, HNRNPA0,
SELENOOLP, PRMT1, ZMYM3, ENSG00000250256, C4orf33, CKAP2L, EEF1DP5, BCL2L1-AS1, GMDS-DT, ENSG00000259088, NDUFV3, DOCK4, ZNF558, ASB6, PLEKHG2, AL157400.5, EARS2, CFL1, CBX4, PDHX, TFAM, TAF1D, INTS11, TUBA4A, LITATS1,
ANK3, FERRY3, ANGEL1, MTFMT, COPS8-DT, TTC39A-AS1, SUPT16H, TUBGCP3, HMX3, ENTPD7, VEZF1, ZNF311, ENSG00000269014, SOX9, MUTYH, SLC35F1, DDX51, METTL25, NOTCH2NLA, DBIL5P, HOXC4, NOB1, MIR5093, ENSG00000230593, ADPGK,
BARHL1, TTC5, AL365181.4, SEMG1, DCAKD, BRINP2, GATM, RNASEH1-DT, RNPC3-DT, CD37, NUP43, SNAP91, RNFT1, CLNK, DCLK2, MIR223HG, ZFYVE28, ARHGAP11B-DT, PPIL4, MIA2, ODAD4, LINS1, KCNH2, SUDS3, ZNF598,
NAT10, SERPINB9, STAT6, ENSG00000261067, MAN2C1, DMAC2, SERPINE1, ST6GALNAC6, PTPDC1, SLC16A3, EIF3B, LRR1, ENSG00000255508, ENSG00000235214, HEATR5A, ENSG00000184012, PCBP2-OT1, ENSG00000260443, CT45A1, UBXN8, RAB35, PABPC1, LINC00881, ZSCAN5A, SLIRP

Factor: ESRRA (estrogen related receptor alpha)
